Compounds and their targets, Probes & Drugs
Organism: Homo sapiens
Each line gives the genes, then the name.

THRA (covalent; biochemical pActivity 4.12); THRB (covalent; biochemical pActivity 4.16; cellular pActivity 4.16) -> PD135839
THRA (covalent; biochemical pActivity 4.15); THRB (covalent; biochemical pActivity 4.18; cellular pActivity 4.18) -> PD135845
THRA (covalent; biochemical pActivity 4.16); THRB (covalent; biochemical pActivity 4.36; cellular pActivity 4.36) -> PD135843
THRA (covalent; biochemical pActivity 4.22); THRB (covalent; biochemical pActivity 4.47; cellular pActivity 4.47) -> PD135844
THRA (covalent; biochemical pActivity 4.41); THRB (covalent; biochemical pActivity 5.09; cellular pActivity 5.09) -> PD135836
THRA (covalent; biochemical pActivity 4.64); THRB (covalent; biochemical pActivity 4.98; cellular pActivity 4.98) -> PD135842
THRA (covalent; biochemical pActivity 4.67); THRB (covalent; biochemical pActivity 4.69; cellular pActivity 4.69) -> PD135834
THRA (covalent; biochemical pActivity 4.67); THRB (covalent; biochemical pActivity 4.94; cellular pActivity 4.94) -> PD135841
THRA (covalent; biochemical pActivity 4.72); THRB (covalent; biochemical pActivity 5.12; cellular pActivity 5.12) -> (E)-1-(4-heptylphenyl)but-2-en-1-one
THRA (covalent; biochemical pActivity 4.76); THRB (covalent; biochemical pActivity 4.75; cellular pActivity 4.75) -> PD135833
THRB (agonist) -> VK-0214
THRB (agonist; biochemical pActivity 10.17; cellular pActivity 8.15); THRA (agonist; biochemical pActivity 9.36; cellular pActivity 7.3); CHRM1 (agonist) -> SOBETIROME
THRB (agonist; biochemical pActivity 6.22; cellular pActivity 4.84; drug target); THRA (biochemical pActivity 4.9; cellular pActivity 4.9) -> MB07811
THRB (agonist; biochemical pActivity 7.68; cellular pActivity 7.68) -> compound 16g [PMID: 35507418]
THRB (agonist; biochemical pActivity 9.37; drug target); THRA (biochemical pActivity 8.02) -> EPROTIROME
THRB (biochemical pActivity 10.52) -> PD007744
THRB (biochemical pActivity 4.0) -> E110
THRB (biochemical pActivity 4.0) -> Sudan I
THRB (biochemical pActivity 4.0) -> PD129222
THRB (biochemical pActivity 4.0) -> L-6424
THRB (biochemical pActivity 4.0) -> PD229282
THRB (biochemical pActivity 4.0); TP53 (biochemical pActivity 5.0) -> PD233155
THRB (biochemical pActivity 4.04); TAAR1 (cellular pActivity 7.48) -> PD199259
THRB (biochemical pActivity 4.05) -> Acid Green 3
THRB (biochemical pActivity 4.05) -> PD232404
THRB (biochemical pActivity 4.1); CYP3A4 (biochemical pActivity 6.68) -> ETACONAZOLE
THRB (biochemical pActivity 4.1); TP53 (biochemical pActivity 4.85); SMN1 (biochemical pActivity 4.9) -> PD233814
THRB (biochemical pActivity 4.15) -> PD231483
THRB (biochemical pActivity 4.2) -> PD211377
THRB (biochemical pActivity 4.22) -> Azo Rubine
THRB (biochemical pActivity 4.25) -> PD226839
THRB (biochemical pActivity 4.3) -> PD231755
THRB (biochemical pActivity 4.3); RXFP1 (biochemical pActivity 5.35) -> PD232867
THRB (biochemical pActivity 4.38) -> Sudan II
THRB (biochemical pActivity 4.45); ALDH1A1 (biochemical pActivity 5.85); MAPT (biochemical pActivity 4.95) -> Kahweol
THRB (biochemical pActivity 4.47); DYRK1A (biochemical pActivity 4.68) -> (E)-3-(4-Methoxyphenyl)acrylic acid
THRB (biochemical pActivity 4.5) -> PD233383
THRB (biochemical pActivity 4.5); ALDH1A1 (biochemical pActivity 4.4) -> PD233441
THRB (biochemical pActivity 4.55) -> PD227711
THRB (biochemical pActivity 4.55); TP53 (biochemical pActivity 5.45) -> PD228061
